autophagosome maturation
Mus musculus, Gene Ontology annotations

Removal of PI3P and Atg8/LC3 after the closure of the phagophore and before the fusion with the endosome/lysosome (e.g. mammals and insects) or vacuole (yeast), and that very likely destabilizes other Atg proteins and thus enables their efficient dissociation and recycling.

Identifier: GO:0097352
Synonyms: autophagic vacuole fusion; autophagic vacuole maturation
Parent terms: is a protein-containing complex disassembly; part of macroautophagy
Child terms with annotated genes: autophagosome membrane docking (8)
Aspect: biological process
Evidence codes: IBA biological aspect of ancestor; IDA direct assay; IEA electronic annotation; IMP mutant phenotype; ISO sequence orthology; ISS sequence or structural similarity; NAS non-traceable author statement

Genes annotated directly (22):
- Chmp3 (charged multivesicular body protein 3): involved in, IEA
- Cln3 (CLN3 lysosomal/endosomal transmembrane protein, battenin): acts upstream of or within, IMP (occurs in cerebellum) PMID:16714284
- Elp6 (elongator acetyltransferase complex subunit 6): acts upstream of or within, IMP PMID:27715390
- Epg5 (ectopic P-granules 5 autophagy tethering factor): acts upstream of or within, IMP (occurs in fibroblast) PMID:23479740
- Irgm1 (immunity-related GTPase family M member 1): involved in, IDA PMID:21757726
- Lamp2 (lysosomal-associated membrane protein 2): involved in, IMP PMID:27628032; IBA
- Map1lc3a (microtubule-associated protein 1 light chain 3 alpha): involved in, IBA; ISO
- Mcoln1 (mucolipin 1): acts upstream of or within, IMP (occurs in neuron) PMID:20600908
- Mfsd8 (major facilitator superfamily domain containing 8): acts upstream of or within, IMP PMID:29514215 | involved in, IBA
- Rubcnl (RUN and cysteine rich domain containing beclin 1 interacting protein like): involved in, IMP PMID:30704899; IBA; ISO
- Snap29 (synaptosomal-associated protein 29): involved in, ISS; IEA; ISO
- Snapin (SNAP-associated protein): acts upstream of or within, IMP (occurs in neuron) PMID:20920792; IMP PMID:22797916
- Snx14 (sorting nexin 14): involved in, ISS; IBA; IEA; ISO
- Stx17 (syntaxin 17): involved in, ISS; IEA; ISO
- Tecpr1 (tectonin beta-propeller repeat containing 1): involved in, ISS; IBA; IEA; ISO
- Ubqln1 (ubiquilin 1): involved in, IEA
- Uvrag (UV radiation resistance associated gene): involved in, ISS; IEA; ISO
- Vamp8 (vesicle-associated membrane protein 8): involved in, ISS; ISO
- Vcp (valosin containing protein): involved in, ISS; IBA; IEA; ISO
- Vps16 (VSP16 CORVET/HOPS core subunit): involved in, ISO
- Vps4a (vacuolar protein sorting 4A): involved in, NAS PMID:9211789
- Vps4b (vacuolar protein sorting 4B): involved in, NAS PMID:9211789

Genes annotated directly: involved in, IBA (10):
Afg2b, Atp6v0a1, Gabarap, Map1lc3b, Vps39, Gabarapl2, Gabarapl1, Atp6v0a2, Atp6v0a4, Atg12

Genes annotated directly: involved in, IEA; ISO (13):
- Chmp6 (charged multivesicular body protein 6)
- Atg14 (autophagy related 14)
- Chmp1b (charged multivesicular body protein 1B)
- Chmp4c (charged multivesicular body protein 4C)
- Chmp7 (charged multivesicular body protein 7)
- Chmp2a (charged multivesicular body protein 2A)
- Pik3c3 (phosphatidylinositol 3-kinase catalytic subunit type 3)
- Chmp2b (charged multivesicular body protein 2B)
- Vps33a (VPS33A CORVET/HOPS core subunit)
- Pik3r4 (phosphoinositide-3-kinase regulatory subunit 4)
- Chmp5 (charged multivesicular body protein 5)
- Chmp1a (charged multivesicular body protein 1A)
- Becn1 (beclin 1, autophagy related)

Complexes and other annotated entities (1):
- VPS4A/B complex: involved in, NAS PMID:9211789

Further genes annotated to more specific terms (5):
Atp2a2, Calm1, Calm2, Calm3, Vmp1
